Compounds and their targets, DrugCentral
Organism: Enterococcus faecium

methotrexate: Dihydrofolate reductase (folA; pIC50 8.85; enzyme)
vancomycin: D-alanyl-D-alanine dipeptidase (vanX; pKi 4.21; enzyme)
